Gene set: GOBP_CARDIAC_MUSCLE_CELL_FATE_COMMITMENT
Species: Mus musculus
Database: MSigDB 2026.2.Mm, GO biological process
Description: cardiac muscle cell fate commitment
Exact source: GO:0060923

Members (8):
Wt1, AW551984, Nkx2-5, Tbx18, Wnt3a, Tbx3, Tbx5, Acvr1
